Organism: Homo sapiens
Source: GeneSigDB
Tissue: Breast
Study organism: Human
Platform: affy_U133A
Source paper: PMID 15831674, Table21

Genes (61):
- ISG15 (ISG15 ubiquitin like modifier)
- EPAS1 (endothelial PAS domain protein 1)
- SOX4 (SRY-box transcription factor 4)
- SLC24A3 (solute carrier family 24 member 3)
- CLU (clusterin)
- APOD (apolipoprotein D)
- LIN7A (lin-7 cell polarity scaffold A)
- IFI27 (interferon alpha inducible protein 27)
- RND3 (Rho family GTPase 3)
- GDPD3 (glycerophosphodiester phosphodiesterase domain containing 3)
- GADD45A (growth arrest and DNA damage inducible alpha)
- INHBB (inhibin subunit beta B)
- KRT86 (keratin 86)
- PRKCD (protein kinase C delta)
- PCSK6 (proprotein convertase subtilisin/kexin type 6)
- EFNA1 (ephrin A1)
- NQO1 (NAD(P)H quinone dehydrogenase 1)
- IFIT1 (interferon induced protein with tetratricopeptide repeats 1)
- SEMA4C (semaphorin 4C)
- STC1 (stanniocalcin 1)
- RGS16 (regulator of G protein signaling 16)
- ESR1 (estrogen receptor 1)
- ATF3 (activating transcription factor 3)
- SOCS2 (suppressor of cytokine signaling 2)
- EFNB2 (ephrin B2)
- CLDN9 (claudin 9)
- MME (membrane metalloendopeptidase)
- STAT1 (signal transducer and activator of transcription 1)
- PMEPA1 (prostate transmembrane protein, androgen induced 1)
- SERPINE1 (serpin family E member 1)
- RPRM (reprimo, TP53 dependent G2 arrest mediator homolog)
- ATP9A (ATPase phospholipid transporting 9A)
- TNS3 (tensin 3)
- CPT1A (carnitine palmitoyltransferase 1A)
- SH3BGRL (SH3 domain binding glutamate rich protein like)
- EDN1 (endothelin 1)
- TSC22D3 (TSC22 domain family member 3)
- OAS1 (2'-5'-oligoadenylate synthetase 1)
- GDF15 (growth differentiation factor 15)
- BST2 (bone marrow stromal cell antigen 2)
- ENC1 (ectodermal-neural cortex 1)
- GPRC5A (G protein-coupled receptor class C group 5 member A)
- BAK1 (BCL2 antagonist/killer 1)
- PMP22 (peripheral myelin protein 22)
- AKR1C2 (aldo-keto reductase family 1 member C2)
- SH3BP4 (SH3 domain binding protein 4)
- SSBP2 (single stranded DNA binding protein 2)
- TLE1 (TLE family member 1, transcriptional corepressor)
- PAPSS2 (3'-phosphoadenosine 5'-phosphosulfate synthase 2)
- AKR1C1 (aldo-keto reductase family 1 member C1)
- EFEMP1 (EGF-like fibulin extracellular matrix protein 1)
- OAS3 (2'-5'-oligoadenylate synthetase 3)
- PCSK2 (proprotein convertase subtilisin/kexin type 2)
- OASL (2'-5'-oligoadenylate synthetase like)
- IRF6 (interferon regulatory factor 6)
- TXNIP (thioredoxin interacting protein)
- SHANK2 (SH3 and multiple ankyrin repeat domains 2)
- NFKBIA (NFKB inhibitor alpha)
- GPER1 (G protein-coupled estrogen receptor 1)
- NAT1 (N-acetyltransferase 1)
- MYO1B (myosin IB)

Signature: Breast_Itoh05_92genes
Table 2. The Functional Grouping of Hormone Down-Regulated and Inhibitor(s) Up-Regulated Genes NOTE: Values are fold change relative to vehicle (And and Est) or to androgen (Let  Ana  and Tam).
